initiation of primordial ovarian follicle growth (GO:0001544)
Rattus norvegicus, miEAA, GO Annotations indirect mature

microRNAs (2):
- rno-miR-132-3p
- rno-miR-212-3p
